Organism: Homo sapiens
Source: Harmonizome dataset DISEASES Experimental Gene-Disease Association Evidence Scores
Set type: disease
Association: gene-disease associations by integrating evidence from experimental studies
Measurement: genetic association by data aggregation from genome-wide association and other genetic association studies

Genes (17):
- BLK (BLK proto-oncogene, Src family tyrosine kinase)
- ITPKC (inositol-trisphosphate 3-kinase C)
- HLA-DOB (major histocompatibility complex, class II, DO beta)
- FCGR2A (Fc gamma receptor IIa)
- MIA (MIA SH3 domain containing)
- CENPU (centromere protein U)
- CD40 (CD40 molecule)
- TECRL (trans-2,3-enoyl-CoA reductase like)
- MED30 (mediator complex subunit 30)
- NAALADL2 (N-acetylated alpha-linked acidic dipeptidase like 2)
- DAB1 (DAB adaptor protein 1)
- PELI1 (pellino E3 ubiquitin protein ligase 1)
- ZFHX3 (zinc finger homeobox 3)
- IGHV2-70 (immunoglobulin heavy variable 2-70)
- BTBD1 (BTB domain containing 1)
- MRPS22 (mitochondrial ribosomal protein S22)
- PPM1L (protein phosphatase, Mg2+/Mn2+ dependent 1L)

Gene list: lymphatic system disease
An immune system disease that is located_in the lymphatic system. (Human Disease Ontology, DOID_75)
